MATR3 (Homo sapiens): relations recorded in curated interaction databases

MATR3 interacts with AAR2 (BioGRID) [PMID 28515276]; AATF (BioGRID) [PMID 31363146]; ABCF1 (BioGRID) [PMID 29511296]; ACACA (BioGRID) [PMID 35831314]; ACBD3 (BioGRID) [PMID 35831314]; ACE2 (BioGRID) [PMID 36057605]; ACTR1A (BioGRID) [PMID 35831314]; ACTR1B (BioGRID) [PMID 29884807, 35831314]; ADAR (IntAct/BioGRID) [PMID 26496610, 29511296, 29884807]; AGO1 (IntAct/BioGRID) [PMID 17932509]; AGO2 (IntAct/BioGRID) [PMID 17932509]; AGR2 (BioGRID) [PMID 30575818]; AHCY (IntAct) [PMID 28877994]; AIMP2 (IntAct/BioGRID) [PMID 21900206, 35546148]; AKAP8 (IntAct/BioGRID) [PMID 26496610, 29884807]; AKAP8L (IntAct/BioGRID) [PMID 26496610, 29884807]; AKTIP (BioGRID) [PMID 27512140]; ALKBH3 (BioGRID) [PMID 25944111]; ALYREF (IntAct/BioGRID) [PMID 26496610]; ANLN (BioGRID) [PMID 31586073]; APEX1 (BioGRID) [PMID 28986522]; APOBEC3B (IntAct/BioGRID) [PMID 26496610]; AR (BioGRID) [PMID 35785414]; ARCN1 (BioGRID) [PMID 35831314]; ARHGAP24 (BioGRID) [PMID 36168627].
MATR3 interacts with ARNT (BioGRID) [PMID 27684187]; ATAD3A (BioGRID) [PMID 29511296]; ATAD3B (BioGRID) [PMID 29511296]; ATF1 (BioGRID) [PMID 26496610, 29884807, 35271311]; ATG13 (BioGRID) [PMID 35271311]; ATG16L1 (BioGRID) [PMID 30196744]; ATP1A1 (BioGRID) [PMID 35681168]; ATP5F1A (BioGRID) [PMID 26344197]; AURKA (BioGRID) [PMID 23443559]; AURKB (BioGRID) [PMID 31586073]; B9D2 (IntAct/BioGRID) [PMID 26638075]; BAG1 (BioGRID) [PMID 34428256]; BAP1 (BioGRID) [PMID 35446349]; BCLAF1 (BioGRID) [PMID 29511296]; BCLAF3 (IntAct/BioGRID) [PMID 26496610]; BGLT3 (BioGRID) [PMID 32347575]; BIRC3 (BioGRID) [PMID 30948266]; BMI1 (IntAct) [PMID 34316702]; BRCA1 (BioGRID) [PMID 26831064]; BRD4 (BioGRID) [PMID 30554943, 31239290, 32416067, 35987950]; BRD7 (BioGRID) [PMID 30940648]; BTF3 (BioGRID) [PMID 26344197, 33644029]; BTRC (BioGRID) [PMID 36199071]; C8orf82 (BioGRID) [PMID 32877691]; C9orf78 (BioGRID) [PMID 35241646].
MATR3 interacts with CAD (BioGRID) [PMID 29884807]; CALM1 (BioGRID) [PMID 15840729]; CALM2 (BioGRID) [PMID 15840729]; CALM3 (BioGRID) [PMID 15840729]; CALR (BioGRID) [PMID 26344197]; CAND1 (IntAct/BioGRID) [PMID 21145461]; CAVIN3 (BioGRID) [PMID 22939629]; CCAR2 (BioGRID) [PMID 29884807]; CCDC8 (BioGRID) [PMID 24711643]; CCNF (BioGRID) [PMID 33729478, 36114006]; CDC42 (BioGRID) [PMID 31478661]; CDC5L (IntAct/BioGRID) [PMID 20467437, 35831314]; CDK1 (BioGRID) [PMID 29884807]; CDK2 (BioGRID) [PMID 21319273]; CDK5RAP1 (IntAct/BioGRID) [PMID 28514442, 33961781]; CDK9 (BioGRID) [PMID 17643375]; CDKN2AIP (BioGRID) [PMID 29884807]; CELF1 (BioGRID) [PMID 29395067]; CEP135 (IntAct) [PMID 35709258]; CEP250 (BioGRID) [PMID 23443559]; CEP63 (IntAct) [PMID 35709258]; CFTR (IntAct) [PMID 36012204]; CHD3 (BioGRID) [PMID 28977666]; CHD4 (BioGRID) [PMID 28977666, 35831314]; CHMP4B (BioGRID) [PMID 31586073].
MATR3 interacts with CHMP4C (BioGRID) [PMID 31586073]; CIC (BioGRID) [PMID 29844126]; CIT (BioGRID) [PMID 31586073]; CMTR1 (BioGRID) [PMID 30320910]; COPA (IntAct/BioGRID) [PMID 26496610, 29884807]; COPB2 (BioGRID) [PMID 29884807, 35271311, 35831314]; COPE (BioGRID) [PMID 27684187]; COPS5 (IntAct/BioGRID) [PMID 21145461]; CPEB1 (IntAct/BioGRID) [PMID 35140242]; CRBN (BioGRID) [PMID 26990986]; CRY1 (BioGRID) [PMID 25756610]; CRY2 (BioGRID) [PMID 25756610]; CSAG1 (IntAct) [PMID 32761762]; CSAG2 (IntAct) [PMID 32761762]; CSAG3 (IntAct) [PMID 32761762]; CTNNB1 (BioGRID) [PMID 27684187]; CTNND1 (BioGRID) [PMID 29884807]; CTTN (IntAct/BioGRID) [PMID 28877994, 29884807]; CUL1 (IntAct/BioGRID) [PMID 21145461, 29884807]; CUL2 (BioGRID) [PMID 29884807]; CUL3 (IntAct/BioGRID) [PMID 21145461, 35563538]; CUL4B (BioGRID) [PMID 28225217]; CUL7 (BioGRID) [PMID 24711643]; CYLD (BioGRID) [PMID 27591049, 31067453]; DCTN1 (BioGRID) [PMID 35831314].
MATR3 interacts with DCTN2 (BioGRID) [PMID 35831314]; DDB1 (BioGRID) [PMID 29884807, 35831314]; DDRGK1 (BioGRID) [PMID 32807901]; DDX1 (BioGRID) [PMID 29511296]; DDX17 (IntAct/BioGRID) [PMID 26496610, 29511296, 29884807]; DDX21 (BioGRID) [PMID 29511296, 35271311]; DDX23 (BioGRID) [PMID 35831314]; DDX28 (IntAct/BioGRID) [PMID 26496610]; DDX39B (BioGRID) [PMID 32989256]; DDX3X (IntAct/BioGRID) [PMID 26496610, 29511296, 29884807]; DDX41 (IntAct) [PMID 25920683]; DDX5 (IntAct/BioGRID) [PMID 26496610, 29511296, 29884807]; DHX15 (BioGRID) [PMID 29511296]; DHX30 (BioGRID) [PMID 29511296]; DHX9 (IntAct/BioGRID) [PMID 26496610, 29511296, 29884807]; DICER1 (IntAct) [PMID 21858095]; DISC1 (IntAct/BioGRID) [PMID 17043677, 29961565, 31413325]; DNAJB6 (IntAct/BioGRID) [PMID 26496610]; DOT1L (BioGRID) [PMID 35850772]; DPY30 (IntAct/BioGRID) [PMID 26496610]; DTX2 (BioGRID) [PMID 35198878]; DUSP14 (BioGRID) [PMID 28675297]; DZIP3 (IntAct/BioGRID) [PMID 30021884]; E2F3 (IntAct) [PMID 22157815]; ECT2 (BioGRID) [PMID 31586073].
MATR3 interacts with EED (BioGRID) [PMID 24457600]; EEF1A1 (BioGRID/HPRD) [PMID 12840015, 35831314]; EEF1D (BioGRID) [PMID 26344197]; EEF1G (BioGRID/HPRD) [PMID 12840015, 35831314]; EFTUD2 (BioGRID) [PMID 28515276, 29884807, 35831314]; EGFR (IntAct/BioGRID) [PMID 20029029, 31980649]; EIF2AK4 (IntAct/BioGRID) [PMID 26496610]; EIF3C (BioGRID) [PMID 29511296]; EIF3D (IntAct/BioGRID) [PMID 26496610]; EIF4A3 (IntAct/BioGRID) [PMID 23084401]; EIF4G1 (BioGRID) [PMID 29511296]; ELAVL1 (BioGRID) [PMID 29395067, 29511296, 29884807]; ELAVL2 (IntAct/BioGRID) [PMID 28514442, 33961781]; ELP2 (BioGRID) [PMID 35831314]; EMC8 (BioGRID) [PMID 35271311]; EMC9 (BioGRID) [PMID 35271311]; EP300 (BioGRID) [PMID 33742100]; EPPK1 (BioGRID) [PMID 29511296]; EPRS1 (BioGRID) [PMID 29511296]; ERG (BioGRID) [PMID 24591637]; ESCO2 (IntAct/BioGRID) [PMID 26496610]; ESR1 (BioGRID) [PMID 33731348]; EWSR1 (IntAct/BioGRID) [PMID 26496610, 29884807]; EXOSC10 (BioGRID) [PMID 29884807]; EZH2 (BioGRID) [PMID 36517590].
MATR3 interacts with FAM120A (IntAct/BioGRID) [PMID 26496610, 29884807]; FANCD2 (BioGRID) [PMID 31180492]; FBL (BioGRID) [PMID 29511296]; FBP1 (BioGRID) [PMID 32041737]; FBXO7 (BioGRID) [PMID 27503909]; FBXW11 (BioGRID) [PMID 25515538]; FBXW7 (BioGRID) [PMID 33658012]; FGF11 (BioGRID) [PMID 28027390]; FKBPL (IntAct/BioGRID) [PMID 30021884]; FLII (IntAct/BioGRID) [PMID 30021884]; FMR1 (IntAct) [PMID 31413325, 32525608]; FN1 (BioGRID) [PMID 19738201]; FOS (IntAct) [PMID 20195357]; FOXC1 (BioGRID) [PMID 34551306]; FTH1 (BioGRID) [PMID 35271311]; FUBP1 (BioGRID) [PMID 31553912]; FUBP3 (IntAct/BioGRID) [PMID 26496610, 29511296, 29884807]; FUS (IntAct/BioGRID) [PMID 26496610, 27460707, 27731383, 29884807, 35271311]; FZR1 (BioGRID) [PMID 33306668]; G3BP1 (IntAct/BioGRID) [PMID 34901782, 35831314]; GABARAP (IntAct) [PMID 20562859]; GABARAPL1 (IntAct) [PMID 20562859]; GABARAPL2 (IntAct) [PMID 20562859]; GALNT11 (IntAct/BioGRID) [PMID 30021884]; GANAB (BioGRID) [PMID 35831314].
MATR3 interacts with GATA4 (BioGRID) [PMID 35182466]; GFI1B (IntAct/BioGRID/HPRD) [PMID 16713569]; GLDC (BioGRID) [PMID 34244482]; GRB2 (IntAct) [PMID 12577067]; GRWD1 (BioGRID) [PMID 29991511]; GSTK1 (IntAct/BioGRID) [PMID 17353931]; GTF2I (BioGRID) [PMID 29884807]; GTF3C1 (BioGRID) [PMID 29884807]; GTPBP4 (BioGRID) [PMID 29511296]; H2AX (IntAct/BioGRID) [PMID 20000738]; H2AZ2 (BioGRID) [PMID 35831314]; H4C1 (BioGRID) [PMID 30804502]; H4C11 (BioGRID) [PMID 30804502]; H4C12 (BioGRID) [PMID 30804502]; H4C13 (BioGRID) [PMID 30804502]; H4C14 (BioGRID) [PMID 30804502]; H4C15 (BioGRID) [PMID 30804502]; H4C16 (BioGRID) [PMID 30804502]; H4C2 (BioGRID) [PMID 30804502]; H4C3 (BioGRID) [PMID 30804502]; H4C4 (BioGRID) [PMID 30804502]; H4C5 (BioGRID) [PMID 30804502]; H4C6 (BioGRID) [PMID 30804502]; H4C8 (BioGRID) [PMID 30804502]; H4C9 (BioGRID) [PMID 30804502].
MATR3 interacts with HASPIN (IntAct/BioGRID) [PMID 26496610]; HDAC1 (BioGRID) [PMID 35831314]; HDAC2 (BioGRID) [PMID 35831314]; HDAC6 (BioGRID) [PMID 35676659]; HDLBP (BioGRID) [PMID 36244648]; HEXIM1 (BioGRID) [PMID 29845934, 35831314]; HIF1A (BioGRID) [PMID 27320910]; HNRNPA0 (IntAct/BioGRID) [PMID 26496610, 29511296, 29884807]; HNRNPA1 (IntAct/BioGRID) [PMID 22446626, 25324306, 26496610, 29511296, 29884807, 34079125]; HNRNPA1L2 (IntAct/BioGRID) [PMID 30021884]; HNRNPA2B1 (IntAct/BioGRID) [PMID 26496610, 29511296, 29884807]; HNRNPA3 (IntAct/BioGRID) [PMID 26496610, 29511296, 29884807]; HNRNPC (IntAct/BioGRID) [PMID 26496610, 29511296, 29884807]; HNRNPCL1 (BioGRID) [PMID 29511296]; HNRNPD (BioGRID) [PMID 29884807, 35271311]; HNRNPDL (IntAct/BioGRID) [PMID 26496610]; HNRNPF (IntAct/BioGRID) [PMID 26496610, 29511296, 29884807]; HNRNPH1 (IntAct/BioGRID) [PMID 26496610, 29511296, 29884807]; HNRNPH2 (IntAct/BioGRID) [PMID 26496610, 29511296]; HNRNPH3 (IntAct/BioGRID) [PMID 26496610, 29511296, 29884807]; HNRNPK (IntAct/BioGRID/HPRD) [PMID 16189514, 25416956, 26496610, 29511296, 29884807, 32296183]; HNRNPL (IntAct/BioGRID) [PMID 26496610, 29884807, 35271311]; HNRNPM (IntAct/BioGRID) [PMID 26496610, 29511296, 29884807]; HNRNPR (IntAct/BioGRID) [PMID 26496610, 29511296, 29884807]; HNRNPU (BioGRID/HPRD) [PMID 12840015, 26344197, 29511296, 29884807, 35831314].
MATR3 interacts with HNRNPUL1 (IntAct/BioGRID) [PMID 26496610, 29511296, 29884807]; HNRNPUL2 (IntAct/BioGRID) [PMID 26496610, 29511296, 29884807]; HSF1 (BioGRID) [PMID 36339263]; HSPA1A (BioGRID) [PMID 29511296, 29884807]; HSPA1B (BioGRID) [PMID 29511296, 29884807]; HSPA5 (BioGRID/HPRD) [PMID 12840015, 35831314]; HSPA7 (BioGRID) [PMID 29511296, 29884807]; HSPA8 (BioGRID) [PMID 29884807]; HSPB1 (BioGRID) [PMID 29884807]; HTR2B (IntAct/BioGRID) [PMID 28298427]; HTR7 (IntAct/BioGRID) [PMID 30021884]; HTT (IntAct/BioGRID) [PMID 25959826, 32814053]; IARS1 (BioGRID) [PMID 29511296]; IARS2 (BioGRID) [PMID 22939629]; IFI16 (BioGRID) [PMID 31665637]; IFIT2 (IntAct/BioGRID) [PMID 21642987]; IGF2BP1 (BioGRID) [PMID 29511296]; IGF2BP3 (BioGRID) [PMID 29511296, 29884807]; IL1R1 (IntAct/BioGRID) [PMID 30021884]; ILF2 (IntAct/BioGRID) [PMID 26496610, 29511296, 29884807]; ILF3 (IntAct/BioGRID) [PMID 26496610, 29511296, 29884807]; ILKAP (IntAct/BioGRID) [PMID 30021884]; INSIG2 (BioGRID) [PMID 32322062]; IQGAP1 (BioGRID) [PMID 27684187]; ISG15 (BioGRID) [PMID 33024031].
MATR3 interacts with ITFG1 (BioGRID) [PMID 25437307]; ITGA4 (BioGRID) [PMID 22623428]; JUN (IntAct) [PMID 25609649]; KBTBD4 (BioGRID) [PMID 33417871]; KCTD9 (BioGRID) [PMID 36055981]; KDF1 (BioGRID) [PMID 32239614]; KDM6A (IntAct) [PMID 17178841]; KHDRBS1 (IntAct/BioGRID) [PMID 26496610, 29511296, 29884807]; KIF14 (BioGRID) [PMID 31586073]; KIF20A (BioGRID) [PMID 31586073]; KIF23 (BioGRID) [PMID 31586073]; KMT2D (IntAct) [PMID 17178841]; KPNA2 (BioGRID) [PMID 35831314]; KRT27 (IntAct/BioGRID) [PMID 32296183]; KRT34 (IntAct/BioGRID) [PMID 32296183]; L1TD1 (IntAct) [PMID 25702638]; LARP1 (BioGRID) [PMID 29884807]; LATS1 (BioGRID) [PMID 35941108]; LGR4 (BioGRID) [PMID 24639526]; LIN28A (IntAct) [PMID 34816099]; LINC01232 (BioGRID) [PMID 32814086]; LMNA (BioGRID) [PMID 25948554]; LRPPRC (BioGRID) [PMID 29511296]; LRRK2 (IntAct) [PMID 23075850]; MACROH2A1 (BioGRID) [PMID 28242625].
MATR3 interacts with MAGOH (IntAct/BioGRID) [PMID 23084401]; MALAT1 (BioGRID) [PMID 28973437]; MAP1LC3A (IntAct/BioGRID) [PMID 20562859, 22963397]; MAP1LC3B (IntAct/BioGRID) [PMID 20562859, 31006538]; MAP3K3 (IntAct) [PMID 14743216]; MAPT (IntAct) [PMID 26269332, 35063084]; MAU2 (BioGRID) [PMID 31010829]; MCM2 (BioGRID) [PMID 35831314]; MCM4 (BioGRID) [PMID 35831314]; MCM5 (BioGRID) [PMID 25963833]; MCM6 (BioGRID) [PMID 35831314]; MCM7 (IntAct) [PMID 23764002]; MCTP1 (IntAct/BioGRID) [PMID 30021884]; MECOM (BioGRID) [PMID 30462309]; MED12 (BioGRID) [PMID 27684187]; MEN1 (BioGRID) [PMID 35850772]; MEPCE (BioGRID) [PMID 17643375]; METTL14 (IntAct/BioGRID) [PMID 29507755]; METTL3 (IntAct/BioGRID) [PMID 29507755]; MEX3C (IntAct) [PMID 22863774]; MIR1-1 (BioGRID) [PMID 28431233]; MIR1-2 (BioGRID) [PMID 28431233]; MIR106A (BioGRID) [PMID 28431233]; MIR106B (BioGRID) [PMID 28431233]; MIR107 (BioGRID) [PMID 28431233].
MATR3 interacts with MIR10B (BioGRID) [PMID 28431233]; MIR122 (BioGRID) [PMID 28431233]; MIR128-1 (BioGRID) [PMID 28431233]; MIR128-2 (BioGRID) [PMID 28431233]; MIR138-1 (BioGRID) [PMID 28431233]; MIR138-2 (BioGRID) [PMID 28431233]; MIR140 (BioGRID) [PMID 28431233]; MIR141 (BioGRID) [PMID 28431233]; MIR143 (BioGRID) [PMID 28431233]; MIR145 (BioGRID) [PMID 28431233]; MIR155 (BioGRID) [PMID 28431233]; MIR15A (BioGRID) [PMID 28431233]; MIR15B (BioGRID) [PMID 28431233]; MIR16-1 (BioGRID) [PMID 28431233]; MIR16-2 (BioGRID) [PMID 28431233]; MIR17 (BioGRID) [PMID 28431233]; MIR18A (BioGRID) [PMID 28431233]; MIR18B (BioGRID) [PMID 28431233]; MIR199A1 (BioGRID) [PMID 28431233]; MIR199A2 (BioGRID) [PMID 28431233]; MIR19A (BioGRID) [PMID 28431233]; MIR19B1 (BioGRID) [PMID 28431233]; MIR19B2 (BioGRID) [PMID 28431233]; MIR200A (BioGRID) [PMID 28431233]; MIR200B (BioGRID) [PMID 28431233].
MATR3 interacts with MIR200C (BioGRID) [PMID 28431233]; MIR205 (BioGRID) [PMID 28431233]; MIR206 (BioGRID) [PMID 28431233]; MIR20A (BioGRID) [PMID 28431233]; MIR20B (BioGRID) [PMID 28431233]; MIR21 (BioGRID) [PMID 28431233]; MIR214 (BioGRID) [PMID 28431233]; MIR221 (BioGRID) [PMID 28431233]; MIR222 (BioGRID) [PMID 28431233]; MIR25 (BioGRID) [PMID 28431233]; MIR29A (BioGRID) [PMID 28431233]; MIR29B1 (BioGRID) [PMID 28431233]; MIR29B2 (BioGRID) [PMID 28431233]; MIR29C (BioGRID) [PMID 28431233]; MIR31 (BioGRID) [PMID 28431233]; MIR34A (BioGRID) [PMID 28431233]; MIR34B (BioGRID) [PMID 28431233]; MIR34C (BioGRID) [PMID 28431233]; MIR363 (BioGRID) [PMID 28431233]; MIR429 (BioGRID) [PMID 28431233]; MIR451A (BioGRID) [PMID 28431233]; MIR7-2 (BioGRID) [PMID 28431233]; MIR7-3 (BioGRID) [PMID 28431233]; MIR9-1 (BioGRID) [PMID 28431233]; MIR9-2 (BioGRID) [PMID 28431233].
MATR3 interacts with MIR9-3 (BioGRID) [PMID 28431233]; MIR92A1 (BioGRID) [PMID 28431233]; MIR92A2 (BioGRID) [PMID 28431233]; MIR93 (BioGRID) [PMID 28431233]; MIR98 (BioGRID) [PMID 28431233]; MIRLET7A1 (BioGRID) [PMID 28431233]; MIRLET7A2 (BioGRID) [PMID 28431233]; MIRLET7A3 (BioGRID) [PMID 28431233]; MIRLET7B (BioGRID) [PMID 28431233]; MIRLET7C (BioGRID) [PMID 28431233]; MIRLET7D (BioGRID) [PMID 28431233]; MIRLET7E (BioGRID) [PMID 28431233]; MIRLET7F1 (BioGRID) [PMID 28431233]; MIRLET7F2 (BioGRID) [PMID 28431233]; MIRLET7G (BioGRID) [PMID 28431233]; MIRLET7I (BioGRID) [PMID 28431233]; MOV10 (BioGRID) [PMID 29511296, 29884807]; MPHOSPH8 (IntAct/BioGRID) [PMID 26496610]; MRPL19 (BioGRID) [PMID 22939629]; MSH2 (BioGRID) [PMID 35831314]; MSH6 (BioGRID) [PMID 29884807, 35831314]; MTF1 (BioGRID) [PMID 28416769]; MTREX (BioGRID) [PMID 29884807]; MYBBP1A (BioGRID) [PMID 29511296]; MYC (IntAct/BioGRID) [PMID 17353931, 29467282, 35013218, 36424410].
MATR3 interacts with MYCN (BioGRID) [PMID 35013218]; MYEF2 (BioGRID) [PMID 29511296]; MYH14 (BioGRID) [PMID 35831314]; MYOF (BioGRID) [PMID 22939629]; NAA15 (BioGRID) [PMID 22939629]; NAA40 (BioGRID) [PMID 33916271]; NAP1L4 (IntAct/BioGRID) [PMID 26496610]; NAPA (IntAct) [PMID 28877994]; NAPG (IntAct) [PMID 28877994]; NASP (BioGRID) [PMID 35831314]; NCAPD2 (BioGRID) [PMID 35831314]; NCAPG (BioGRID) [PMID 35831314]; NCAPH (BioGRID) [PMID 35271311, 35831314]; NCBP1 (IntAct) [PMID 32960270]; NCBP2 (IntAct) [PMID 32960270]; NCBP3 (IntAct) [PMID 32960270]; NCOA5 (IntAct/BioGRID) [PMID 26496610, 29884807]; NCOR1 (BioGRID) [PMID 29884807]; NDN (IntAct/BioGRID) [PMID 32529326]; NEDD8 (IntAct/BioGRID) [PMID 21145461]; NEK4 (IntAct/BioGRID) [PMID 25798074]; NFKB2 (IntAct) [PMID 14743216]; NFX1 (BioGRID) [PMID 17267499]; NLRP5 (IntAct/BioGRID) [PMID 26496610]; NONO (BioGRID/HPRD) [PMID 11525732, 29884807].
MATR3 interacts with NOP2 (BioGRID) [PMID 29511296]; NPRL2 (BioGRID) [PMID 27684187]; NR2C2 (BioGRID) [PMID 30463901]; NR4A1 (IntAct) [PMID 20195357]; NTRK1 (BioGRID) [PMID 25921289]; NUMA1 (IntAct/BioGRID) [PMID 26496610, 29884807]; NUP35 (BioGRID) [PMID 32344865]; NUPR1 (BioGRID) [PMID 32780723]; OBSL1 (BioGRID) [PMID 24711643]; PABPC1 (BioGRID) [PMID 29511296, 29884807]; PABPC4 (BioGRID) [PMID 29511296, 29884807]; PABPC5 (BioGRID) [PMID 33961781]; PAGE4 (BioGRID) [PMID 32698014]; PAN2 (BioGRID) [PMID 23398456]; PAXIP1 (IntAct) [PMID 17178841]; PCBP1 (IntAct/BioGRID/HPRD) [PMID 16713569, 27684187]; PCBP3 (IntAct/BioGRID) [PMID 32296183]; PCMT1 (BioGRID) [PMID 29884807]; PCMTD1 (BioGRID) [PMID 29884807]; PDS5A (BioGRID) [PMID 31010829]; PDZD8 (BioGRID) [PMID 35271311]; PER2 (BioGRID) [PMID 35122331]; PFKL (BioGRID/HPRD) [PMID 12840015, 35831314]; PGR (IntAct) [PMID 33846359]; PHB1 (BioGRID) [PMID 27025967].
MATR3 interacts with PHF5A (BioGRID) [PMID 35831314]; PHGDH (IntAct) [PMID 28877994]; PIAS1 (BioGRID) [PMID 34537242]; PIH1D1 (BioGRID) [PMID 28515276]; PINK1 (BioGRID) [PMID 31300519]; PKP2 (IntAct/BioGRID) [PMID 26496610]; PKP3 (IntAct/BioGRID) [PMID 26496610]; PKP4 (IntAct/BioGRID) [PMID 26496610]; PLEKHA7 (IntAct) [PMID 28877994]; PLEKHG4 (IntAct/BioGRID) [PMID 32296183]; POC5 (IntAct) [PMID 35709258]; POLD1 (BioGRID) [PMID 29884807]; POLR3B (IntAct/BioGRID) [PMID 26496610]; POT1 (BioGRID) [PMID 35831314]; PPHLN1 (IntAct/BioGRID) [PMID 26496610]; PPIE (BioGRID) [PMID 27684187]; PPP1CA (IntAct/BioGRID) [PMID 26496610]; PPP1CB (IntAct/BioGRID) [PMID 26496610]; PPP2R2A (BioGRID) [PMID 35831314]; PPP2R2B (IntAct) [PMID 19156129]; PPP4R2 (BioGRID) [PMID 35831314]; PPT2 (BioGRID) [PMID 22939629]; PRC1 (BioGRID) [PMID 31586073]; PRKACB (BioGRID) [PMID 34244791]; PRKCSH (BioGRID) [PMID 35831314].
MATR3 interacts with PRKDC (BioGRID) [PMID 35831314]; PRKN (IntAct/BioGRID) [PMID 24244333, 25959826, 32929329, 35256949, 35509820]; PRMT1 (BioGRID) [PMID 34728620]; PRMT5 (BioGRID) [PMID 35831314]; PRNP (IntAct/BioGRID) [PMID 29791485]; PROC (IntAct/BioGRID) [PMID 30021884]; PRPF6 (BioGRID) [PMID 29511296]; PRPF8 (BioGRID) [PMID 29511296, 35831314]; PRR3 (IntAct/BioGRID) [PMID 26496610]; PSMC6 (BioGRID) [PMID 35831314]; PSME3 (BioGRID) [PMID 29934401]; PTBP1 (IntAct/BioGRID) [PMID 26496610, 29511296, 29884807]; PTBP2 (IntAct/BioGRID) [PMID 21516116, 22365833, 32296183]; PTBP3 (IntAct/BioGRID) [PMID 22575643, 26496610, 29511296, 29884807, 33961781]; PTEN (BioGRID) [PMID 31685992]; PUF60 (BioGRID) [PMID 26344197]; PUM1 (IntAct/BioGRID) [PMID 26496610]; RAD50 (BioGRID) [PMID 29884807]; RAF1 (BioGRID) [PMID 36244648]; RALY (IntAct/BioGRID) [PMID 26496610, 29884807]; RANBP2 (BioGRID) [PMID 22939629]; RAPH1 (IntAct/BioGRID) [PMID 30021884]; RASD1 (IntAct/BioGRID) [PMID 25416956, 32296183]; RB1 (IntAct) [PMID 34591642]; RBFOX2 (IntAct/BioGRID) [PMID 26496610].
MATR3 interacts with RBM12B (IntAct/BioGRID) [PMID 26496610]; RBM14 (IntAct/BioGRID) [PMID 26496610, 29511296, 29884807, 35271311, 35831314]; RBM15B (IntAct/BioGRID) [PMID 26496610]; RBM3 (IntAct/BioGRID) [PMID 26496610]; RBM39 (BioGRID) [PMID 28302793]; RBM4 (BioGRID) [PMID 29511296]; RBM45 (IntAct/BioGRID) [PMID 26979993]; RBM4B (IntAct/BioGRID) [PMID 26496610]; RBM6 (IntAct/BioGRID) [PMID 26496610]; RBM7 (BioGRID) [PMID 29884807]; RBMX (IntAct/BioGRID) [PMID 26496610, 29511296, 35271311]; RBMXL1 (IntAct/BioGRID) [PMID 26496610, 29511296]; RBX1 (BioGRID) [PMID 30349055]; RC3H1 (BioGRID) [PMID 26170170, 30209976]; RC3H2 (BioGRID) [PMID 30209976]; RCHY1 (BioGRID) [PMID 34091597]; RCN1 (IntAct/BioGRID) [PMID 26496610]; RCOR1 (BioGRID) [PMID 35831314]; RECQL4 (BioGRID) [PMID 29229926]; RELA (IntAct) [PMID 14743216]; REST (BioGRID) [PMID 27976729]; RIF1 (BioGRID) [PMID 29884807]; RIGI (BioGRID) [PMID 32513696]; RNF113A (BioGRID) [PMID 35819319]; RNF166 (IntAct/BioGRID) [PMID 30021884].
MATR3 interacts with RNF4 (BioGRID) [PMID 29180619]; RNF43 (BioGRID) [PMID 34702444, 35676246]; RNU1-1 (BioGRID) [PMID 29884807]; RO60 (BioGRID) [PMID 29884807]; RPA1 (BioGRID) [PMID 24332808]; RPA2 (BioGRID) [PMID 24332808]; RPA3 (BioGRID) [PMID 24332808]; RPL10 (BioGRID) [PMID 29511296]; RPL10A (BioGRID) [PMID 29511296]; RPL13 (BioGRID) [PMID 29511296]; RPL13A (BioGRID) [PMID 29511296]; RPL14 (BioGRID) [PMID 29511296]; RPL15 (BioGRID) [PMID 29511296]; RPL18 (BioGRID) [PMID 29511296]; RPL26L1 (BioGRID) [PMID 29511296]; RPL27 (BioGRID) [PMID 29511296]; RPL28 (BioGRID) [PMID 29511296]; RPL3 (BioGRID) [PMID 29511296]; RPL4 (BioGRID) [PMID 29511296]; RPL6 (BioGRID) [PMID 29511296]; RPL7 (BioGRID) [PMID 26344197, 29511296]; RPL7A (BioGRID) [PMID 29511296]; RPL8 (BioGRID) [PMID 29511296]; RPN1 (IntAct) [PMID 28877994]; RPRD1B (IntAct) [PMID 28877994].
MATR3 interacts with RPS11 (BioGRID) [PMID 29511296]; RPS13 (BioGRID) [PMID 29511296]; RPS2 (BioGRID) [PMID 29511296]; RPS3A (BioGRID) [PMID 29511296]; RPS4X (BioGRID) [PMID 29511296]; RPS6 (BioGRID) [PMID 29511296]; RPS9 (BioGRID) [PMID 29511296]; RPSA (IntAct) [PMID 28877994]; RRBP1 (IntAct/BioGRID) [PMID 28877994, 29511296]; RRP7A (BioGRID) [PMID 22939629]; RRS1 (BioGRID) [PMID 22939629]; RSL1D1 (BioGRID) [PMID 29511296]; RSPRY1 (IntAct) [PMID 28877994]; RTCB (IntAct/BioGRID) [PMID 26496610, 29511296]; RTRAF (IntAct/BioGRID) [PMID 26496610]; RUFY1 (BioGRID) [PMID 36282215]; RUVBL1 (BioGRID) [PMID 26344197, 29884807]; RUVBL2 (BioGRID) [PMID 17643375, 29884807]; RXRA (BioGRID) [PMID 27684187]; RYBP (IntAct) [PMID 34316702]; S100A4 (IntAct/BioGRID) [PMID 30021884]; S100A9 (BioGRID) [PMID 22939629]; S100P (BioGRID) [PMID 33961781]; SAFB (IntAct/BioGRID) [PMID 26496610, 28877994, 29511296]; SAFB2 (IntAct/BioGRID) [PMID 26496610].
MATR3 interacts with SAP18 (BioGRID) [PMID 22939629]; SARS2 (BioGRID) [PMID 22939629]; SDC4 (IntAct) [PMID 28877994]; SEC13 (IntAct) [PMID 28877994]; SEC23A (IntAct) [PMID 28877994]; SEC23B (IntAct) [PMID 28877994]; SEC24C (IntAct) [PMID 28877994]; SEC61B (HPRD) [PMID 12840015]; SEH1L (IntAct) [PMID 28877994]; SEMA7A (IntAct) [PMID 28877994]; SENP3 (BioGRID) [PMID 26511642]; SEPHS1 (IntAct) [PMID 28877994]; SEPTIN2 (IntAct) [PMID 28877994]; SEPTIN7 (IntAct) [PMID 28877994]; SERPINH1 (IntAct) [PMID 28877994]; SET (IntAct/BioGRID) [PMID 26496610, 28877994]; SETD1A (IntAct) [PMID 28877994]; SF1 (IntAct) [PMID 28877994]; SF3A3 (BioGRID) [PMID 26344197]; SF3B1 (BioGRID) [PMID 29511296]; SF3B2 (BioGRID) [PMID 29511296, 35831314]; SFN (IntAct/BioGRID) [PMID 36931259]; SFPQ (IntAct/BioGRID/HPRD) [PMID 11525732, 12840015, 28877994, 29511296, 29884807]; SGF29 (IntAct) [PMID 28877994]; SGIP1 (IntAct/BioGRID) [PMID 30021884].
MATR3 interacts with SGTA (IntAct) [PMID 28877994]; SH3GL1 (IntAct) [PMID 28877994]; SH3KBP1 (IntAct) [PMID 28877994]; SHKBP1 (IntAct) [PMID 28877994]; SIM2 (BioGRID) [PMID 27472814]; SIPA1L3 (IntAct) [PMID 28877994]; SIRT6 (BioGRID) [PMID 24169447]; SLBP (IntAct) [PMID 28877994]; SLTM (IntAct/BioGRID) [PMID 26496610]; SMARCAD1 (BioGRID) [PMID 21549307]; SMC1A (BioGRID) [PMID 29511296, 31010829]; SMC2 (BioGRID) [PMID 29511296, 29884807, 35831314]; SMC3 (BioGRID) [PMID 29511296, 31010829]; SMC4 (BioGRID) [PMID 29884807, 35831314]; SMCHD1 (BioGRID) [PMID 29511296]; SMN1 (IntAct) [PMID 28877994]; SMN2 (IntAct) [PMID 28877994]; SMTN (IntAct) [PMID 28877994]; SMU1 (BioGRID) [PMID 22939629]; SNAI1 (BioGRID) [PMID 29331416]; SNAP23 (IntAct/BioGRID) [PMID 21900206]; SNIP1 (BioGRID) [PMID 30404004]; SNRNP200 (BioGRID) [PMID 25849387, 29511296, 29884807, 35831314]; SNRNP70 (IntAct/BioGRID) [PMID 26344197, 28877994, 29802200]; SNRPA (IntAct/BioGRID) [PMID 26496610, 35271311].
MATR3 interacts with SNRPC (BioGRID) [PMID 26344197, 29884807]; SNRPD2 (BioGRID) [PMID 35831314]; SNW1 (IntAct/BioGRID/HPRD) [PMID 12840015, 20467437, 28877994, 35831314]; SNX9 (IntAct) [PMID 28877994]; SORBS1 (IntAct) [PMID 28877994]; SORBS2 (IntAct) [PMID 28877994]; SOX2 (BioGRID) [PMID 21280222]; SPINT1 (IntAct) [PMID 28877994]; SPRTN (BioGRID) [PMID 33567341]; SPTAN1 (IntAct) [PMID 28877994]; SPTBN1 (IntAct) [PMID 28877994]; SQOR (IntAct/BioGRID) [PMID 26496610]; SQSTM1 (IntAct) [PMID 28877994]; SRC (IntAct) [PMID 28877994]; SRPK1 (BioGRID) [PMID 29511296]; SRPK2 (BioGRID) [PMID 26167880]; SRRM2 (IntAct) [PMID 28877994]; SRRT (IntAct) [PMID 28877994]; SRSF1 (BioGRID) [PMID 29511296]; SRSF3 (BioGRID) [PMID 26344197, 29511296]; SRSF7 (BioGRID) [PMID 29511296]; SRSF9 (IntAct/BioGRID) [PMID 26496610, 29511296]; SSR1 (IntAct) [PMID 28877994]; SSRP1 (BioGRID) [PMID 35271311]; STAG2 (BioGRID) [PMID 31010829].
MATR3 interacts with STAU1 (BioGRID) [PMID 23125841]; STAU2 (IntAct/BioGRID) [PMID 26496610]; STK24 (IntAct/BioGRID) [PMID 17353931, 35831314]; STK26 (BioGRID) [PMID 35831314]; STOML2 (IntAct/BioGRID) [PMID 22939629, 28877994]; STON2 (IntAct) [PMID 28877994]; SUB1 (BioGRID) [PMID 26344197]; SUGP2 (IntAct/BioGRID) [PMID 26496610, 29511296, 29884807]; SYNCRIP (BioGRID) [PMID 29511296, 29884807]; TAF15 (IntAct/BioGRID) [PMID 26496610, 29884807]; TARDBP (IntAct/BioGRID) [PMID 20020773, 29511296, 29884807, 32814053]; TASOR (IntAct/BioGRID) [PMID 26496610, 29884807]; THRAP3 (BioGRID) [PMID 29511296]; TIMM13 (IntAct/BioGRID) [PMID 26496610]; TIPARP (BioGRID) [PMID 35439318]; TJP2 (BioGRID) [PMID 35831314]; TMPO (BioGRID) [PMID 28902428, 29884807]; TNFRSF21 (IntAct/BioGRID) [PMID 21900206]; TNIP2 (BioGRID) [PMID 27609421]; TNK1 (IntAct/BioGRID) [PMID 26496610]; TOP1 (BioGRID) [PMID 35271311]; TP53 (BioGRID) [PMID 32807901]; TRAF1 (IntAct/BioGRID) [PMID 32296183]; TRAF6 (BioGRID) [PMID 28024152]; TRIM2 (IntAct/BioGRID) [PMID 30021884].
MATR3 interacts with TRIM24 (BioGRID) [PMID 35803934]; TRIM25 (IntAct/BioGRID) [PMID 22810585, 29117863]; TRIM28 (BioGRID) [PMID 29884807]; TRIM31 (BioGRID) [PMID 34650049]; TRIM33 (BioGRID) [PMID 36261009]; TRIM50 (BioGRID) [PMID 28431233]; TRIM67 (BioGRID) [PMID 36215168]; TSGA10 (IntAct/BioGRID) [PMID 32296183]; TSR1 (BioGRID) [PMID 29511296]; TTF2 (IntAct/HPRD) [PMID 12927788]; TUBA1A (IntAct) [PMID 27291054]; TUBB (BioGRID/HPRD) [PMID 12840015, 35831314]; TUBB3 (IntAct) [PMID 27291054]; TUBB4A (HPRD) [PMID 12840015]; TXN (IntAct) [PMID 34237247]; U2AF2 (BioGRID) [PMID 26641092]; UBC (BioGRID) [PMID 16196087]; UBE2I (BioGRID) [PMID 19596686]; UBQLN2 (BioGRID) [PMID 30442662]; UBR5 (BioGRID/HPRD) [PMID 12840015, 35831314]; UFL1 (BioGRID) [PMID 32807901]; UNK (BioGRID) [PMID 25737280]; USP11 (BioGRID) [PMID 33567341, 36490346]; USP15 (BioGRID) [PMID 35831314]; USP7 (BioGRID) [PMID 36243803].
MATR3 interacts with USP9X (BioGRID) [PMID 29884807]; USP9Y (BioGRID) [PMID 29884807]; UTP14A (BioGRID) [PMID 22939629]; VCAM1 (IntAct) [PMID 22623428]; VCP (BioGRID) [PMID 29884807]; VIRMA (BioGRID) [PMID 29507755]; VPS50 (BioGRID) [PMID 35831314]; VRK1 (BioGRID) [PMID 28927264]; WAPL (BioGRID) [PMID 31010829]; WDHD1 (BioGRID) [PMID 35831314]; WDR5 (BioGRID) [PMID 33022573]; WWOX (BioGRID) [PMID 24550385]; WWP1 (BioGRID) [PMID 29635000]; WWP2 (BioGRID) [PMID 31048545]; XRCC5 (BioGRID) [PMID 35831314]; XRCC6 (BioGRID) [PMID 30585729, 35831314]; YAP1 (BioGRID) [PMID 25796446, 27684187]; YBX1 (IntAct/BioGRID) [PMID 25497084, 26344197, 29511296]; YLPM1 (IntAct/BioGRID) [PMID 26496610, 27609421]; YWHAB (IntAct/BioGRID) [PMID 36931259]; YWHAE (IntAct/BioGRID) [PMID 23472066, 36931259]; YWHAG (IntAct/BioGRID) [PMID 36931259]; YWHAH (IntAct/BioGRID) [PMID 36931259]; YWHAQ (IntAct/BioGRID) [PMID 36931259]; ZC3H18 (BioGRID) [PMID 29298432].
MATR3 interacts with ZC3HAV1 (BioGRID) [PMID 29511296]; ZCCHC8 (BioGRID) [PMID 29884807]; ZFR (BioGRID) [PMID 29511296, 29884807]; ZFYVE21 (BioGRID) [PMID 20890123]; ZKSCAN1 (IntAct/BioGRID) [PMID 30021884]; ZMYM4 (BioGRID) [PMID 29884807]; ZNF106 (IntAct/BioGRID) [PMID 26496610]; ZNF326 (IntAct/BioGRID) [PMID 26496610, 29511296, 29884807]; ZNF335 (IntAct) [PMID 19131338]; ZNF638 (IntAct/BioGRID) [PMID 26496610, 29884807]; ZNF668 (IntAct/BioGRID) [PMID 26496610]; ZRANB1 (BioGRID) [PMID 35944360]; ZUP1 (BioGRID) [PMID 29563501].
MATR3 is in a complex with ABCF2 (CORUM) [PMID 12840015]; CDC5L (CORUM) [PMID 12840015]; DDB1 (CORUM) [PMID 12840015]; DDX23 (CORUM) [PMID 12840015]; EEF1A1 (CORUM) [PMID 12840015]; EEF1G (CORUM) [PMID 12840015]; EFTUD2 (CORUM) [PMID 12840015]; HEXIM1 (CORUM) [PMID 28712728]; HNRNPU (CORUM) [PMID 12840015]; HSPA5 (CORUM) [PMID 12840015]; MSH2 (CORUM) [PMID 12840015]; NONO (CORUM) [PMID 11525732, 28712728]; PFKL (CORUM) [PMID 12840015]; PRKDC (CORUM) [PMID 28712728]; PRPF8 (CORUM) [PMID 12840015]; PSPC1 (CORUM) [PMID 28712728]; RBM14 (CORUM) [PMID 28712728]; SFPQ (CORUM) [PMID 11525732, 12840015, 28712728]; SNRNP200 (CORUM) [PMID 12840015]; SNW1 (CORUM) [PMID 12840015]; TUBB (CORUM) [PMID 12840015]; UBR5 (CORUM) [PMID 12840015]; XRCC5 (CORUM) [PMID 28712728]; XRCC6 (CORUM) [PMID 28712728].